Transcription factor: SOX13 (SRY-box transcription factor 13) (part 2 of 2)
Species: Homo sapiens
Database: TFLink, small- and large-scale evidence

Targets, continued:
MTLN, MTMR11, MTMR12, MTMR2, MTMR4, MTMR9, MTNAP1, MTO1, MTOR, MTR, MTRFR, MTSS1, MTSS2, MTTP, MTURN, MTUS1, MTX2, MUC7, MUSTN1, MVB12B, MVK, MVP, MX1, MXD4, MXI1,
MXRA7, MXRA8, MYADM, MYBPC1, MYC, MYCBP2, MYCBPAP, MYD88, MYDGF, MYG1, MYH10, MYH7, MYH7B, MYH9, MYL12B, MYL6, MYL6B, MYLIP, MYLK, MYLK3, MYNN, MYO10, MYO15A, MYO15B, MYO18A,
MYO19, MYO1B, MYO1E, MYO6, MYO7A, MYO9A, MYOCOS, MYOM1, MYOM3, MYORG, MYRFL, MZB1, N4BP1, N4BP2, N4BP2L1, N4BP2L2, NAA15, NAA16, NAA20, NAA30, NAA60, NAA80, NAALAD2, NAALADL1, NAB2,
NABP1, NACA, NACC1, NACC2, NADK2, NAE1, NAGLU, NAGPA, NAMPT, NANP, NANS, NAPB, NAPG, NARS1, NARS2, NAT10, NAT14, NAT8, NAT9, NATD1, NAV2, NBAS, NBEAL1, NBPF1, NBPF11,
NBPF12, NBPF15, NBPF19, NBPF9, NBR1, NCAM1, NCBP1, NCBP2, NCBP2AS2, NCBP3, NCDN, NCK1, NCKAP1, NCKAP5L, NCMAP, NCOA2, NCOA3, NCOA4, NCOA5, NCOA7, NCOR1, NCR3LG1, NCSTN, NDE1, NDEL1,
NDOR1, NDRG1, NDRG2, NDRG4, NDST1, NDST2, NDUFA10, NDUFA11, NDUFA12, NDUFA13, NDUFA5, NDUFA7, NDUFA9, NDUFAB1, NDUFAF1, NDUFAF3, NDUFAF5, NDUFB10, NDUFB3, NDUFB6, NDUFB7, NDUFB9, NDUFC1, NDUFC2, NDUFC2-KCTD14,
NDUFS1, NDUFS2, NDUFS3, NDUFS4, NDUFS6, NDUFS7, NDUFV1, NDUFV2, NDUFV3, NECAB2, NECAB3, NECAP2, NECTIN1, NECTIN2, NECTIN3, NEDD1, NEDD4, NEDD4L, NEDD9, NEIL2, NEIL3, NEK2, NEK3, NEK4, NEK5,
NEK6, NEK7, NEK8, NEK9, NELFA, NELFB, NELFCD, NEMF, NEMP1, NENF, NES, NET1, NEU1, NEU4, NEURL2, NEUROD4, NF1, NF2, NFAT5, NFATC3, NFATC4, NFE2, NFE2L1, NFE2L2, NFIA,
NFIB, NFIC, NFIL3, NFIX, NFKB2, NFKBIA, NFKBIL1, NFKBIZ, NFS1, NFXL1, NFYC, NGEF, NGLY1, NGRN, NHEJ1, NHERF1, NHERF2, NHLRC1, NHP2, NHSL1, NHSL3, NIBAN1, NIBAN2, NID1, NIF3L1,
NINJ1, NINL, NIPA1, NIPAL3, NIPSNAP2, NISCH, NIT2, NKAIN1, NKAIN4, NKD1, NKIRAS1, NKIRAS2, NKPD1, NKTR, NKX2-1, NLE1, NLGN2, NLN, NLRC4, NLRC5, NLRP12, NME1, NME2, NME3, NME6,
NMNAT1, NMRAL1, NMT1, NNT, NOC2L, NOC3L, NOC4L, NOD2, NODAL, NOL10, NOL11, NOL12, NOL3, NOL7, NOL9, NOM1, NOMO1, NOMO2, NOMO3, NOP10, NOP14, NOP58, NOP9, NOS1AP, NOS2,
NOS3, NOSIP, NOTCH2NLA, NOTUM, NOVA1, NOX5, NOXA1, NPC1, NPC1L1, NPC2, NPDC1, NPEPL1, NPHP1, NPHS1, NPIPB2, NPL, NPLOC4, NPPB, NPRL3, NPTN, NPTXR, NQO2, NR0B2, NR1D1, NR1D2,
NR1H3, NR1H4, NR1I3, NR2C2, NR2F1, NR2F2, NR2F6, NR3C1, NR4A1, NR4A3, NR5A1, NR5A2, NR6A1, NRARP, NRAS, NRBP1, NRDE2, NREP, NRIP1, NRIP3, NRL, NRP1, NRSN2, NSA2, NSD3,
NSFL1C, NSL1, NSMCE1, NSMCE2, NSMCE4A, NSMF, NSRP1, NSUN2, NSUN3, NSUN5, NSUN6, NT5C2, NT5DC2, NT5DC3, NT5E, NT5M, NTAN1, NTMT1, NTNG1, NUB1, NUBPL, NUCB2, NUCKS1, NUCLEOLIN, NUDC,
NUDCD1, NUDCD2, NUDT1, NUDT13, NUDT15, NUDT19, NUDT3, NUDT4, NUDT4B, NUDT5, NUDT6, NUDT7, NUDT8, NUDT9, NUF2, NUFIP2, NUMB, NUP107, NUP133, NUP160, NUP188, NUP205, NUP210, NUP214, NUP35,
NUP42, NUP43, NUP50, NUP54, NUP58, NUP62, NUP93, NUPR1, NUS1, NUTF2, NUTM1, NXF1, NXN, NYAP1, OAF, OAS1, OAS3, OAT, OAZ1, OAZ2, OBI1, OBSCN, OBSCN-AS1, OBSL1, OCRL,
ODAD4, ODAM, ODC1, ODR4, OGA, OGDHL, OGFOD2, OGFOD3, OGFR, OGT, OLA1, OLAH, OLFM1, OLFM3, OMG, ONECUT1, ONECUT2, OPA1, OPLAH, OPN3, OPRM1, OR2F1, ORAI1, ORC4, ORC5,
ORM1, ORM2, ORMDL3, OSBP2, OSBPL10, OSBPL6, OSBPL7, OSBPL8, OSBPL9, OSER1, OSGEP, OSGEPL1, OSGIN1, OSMR, OSR2, OTOP2, OTUB2, OTUD1, OTUD3, OTUD4, OTUD7B, OTULIN, OVCA2, OVGP1, OXLD1,
OXNAD1, OXR1, OXSM, OXTR, P2RX6, P2RX7, P2RY8, P4HA1, P4HB, PA2G4, PAAT, PABIR2, PABPC1, PABPC4, PABPN1, PACC1, PACSIN2, PAFAH1B2, PAFAH1B3, PAFAH2, PAH, PAIP2, PAK1IP1, PAK2, PALD1,
PALLD, PALM2AKAP2, PALMD, PAM16, PAN2, PANK1, PANX1, PAOX, PAPLN, PAPOLG, PAQR4, PAQR6, PAQR7, PAQR9, PARD3, PARD6A, PARD6B, PARG, PARK7, PARL, PARN, PARP1, PARP10, PARP14, PARP16,
PARP2, PARP3, PARP4, PARP9, PARS2, PATL2, PATZ1, PAWR, PAX5, PAX8, PBDC1, PBK, PBRM1, PBX2, PC, PCBD2, PCBP1, PCBP2, PCBP4, PCCA, PCCB, PCDH1, PCDH9, PCDHB13, PCDHB2,
PCDHGB7, PCED1A, PCED1B, PCF11, PCGF1, PCGF5, PCID2, PCK1, PCK2, PCLAF, PCLO, PCM1, PCMT1, PCMTD2, PCNA, PCNX1, PCNX3, PCNX4, PCOLCE, PCSK1, PCSK9, PCTP, PCYT1B, PDCD2, PDCD6,
PDCD6IP, PDCD7, PDCL3, PDE11A, PDE4A, PDE4C, PDE4D, PDE4DIP, PDE5A, PDE6B, PDE6D, PDE8A, PDE9A, PDF, PDGFB, PDGFC, PDGFRB, PDHA1, PDHB, PDIA3, PDIA4, PDIA5, PDIK1L, PDK1, PDK2,
PDK3, PDK4, PDLIM1, PDLIM2, PDLIM5, PDLIM7, PDP1, PDPR, PDS5A, PDS5B, PDSS1, PDSS2, PDX1, PDXDC1, PDXK, PDXP, PDZD2, PDZD7, PDZD8, PDZD9, PDZK1, PDZK1IP1, PEAK3, PEBP1, PECR,
PEDS1, PEDS1-UBE2V1, PEG10, PEG3, PELO, PEMT, PEPD, PER1, PER2, PERCC1, PERP, PET117, PEX11A, PEX11B, PEX12, PEX14, PEX3, PEX39, PEX5, PFDN1, PFDN5, PFKFB2, PFKFB3, PFKFB4, PFN1,
PFN2, PGAM5, PGAP1, PGBD1, PGBD4, PGBD5, PGC, PGCKA1, PGF, PGGT1B, PGK1, PGM2, PGRMC2, PGS1, PHACTR2, PHACTR4, PHAF1, PHB1, PHC2, PHF1, PHF10, PHF12, PHF19, PHF20, PHF21A,
PHF23, PHF3, PHF7, PHF8, PHGDH, PHIP, PHKA2, PHKB, PHKG2, PHLDA1, PHLDA2, PHLDB1, PHLDB2, PHOSPHO2, PHPT1, PHRF1, PHTF2, PHYHIP, PHYHIPL, PHYKPL, PI16, PI4K2B, PIAS1, PIAS3, PIAS4,
PICALM, PIDD1, PIERCE1, PIERCE2, PIGB, PIGBOS1, PIGC, PIGG, PIGH, PIGK, PIGL, PIGO, PIGP, PIGT, PIGU, PIGW, PIGY, PIGZ, PIH1D1, PIK3C2A, PIK3C2B, PIK3CA, PIK3IP1, PIK3R1, PIK3R3,
PIK3R4, PIKFYVE, PIM1, PIM3, PIMREG, PIN4, PINK1, PINX1, PIP4K2B, PIP4P1, PIP4P2, PIP5K1B, PIPOX, PITHD1, PITPNC1, PITX2, PITX3, PIWIL2, PJA2, PJVK, PKD1L1, PKD1L2, PKD1L3, PKDCC, PKIB,
PKIG, PKLR, PKM, PKMYT1, PKN2, PKP3, PKP4, PLA2G2E, PLA2G4D, PLA2G4E, PLAAT5, PLAC8, PLAC9, PLAG1, PLAT, PLBD2, PLCB1, PLCD3, PLCD4, PLCG1, PLCG2, PLCH1, PLCXD1, PLCXD2, PLD2,
PLD3, PLD6, PLEC, PLEKHA1, PLEKHA2, PLEKHA3, PLEKHA4, PLEKHA7, PLEKHA8, PLEKHB1, PLEKHF2, PLEKHG2, PLEKHG3, PLEKHG4, PLEKHG5, PLEKHG6, PLEKHH1, PLEKHH3, PLEKHJ1, PLEKHM1, PLEKHM3, PLEKHO2, PLG, PLGRKT, PLIN1,
PLIN2, PLIN5, PLK1, PLK2, PLK3, PLLP, PLOD2, PLOD3, PLPBP, PLPP6, PLPPR1, PLS1, PLSCR3, PLSCR4, PLSCR5, PLXDC1, PLXNB1, PLXNB3, PLXND1, PMEL, PMFBP1, PMM2, PMPCA, PMPCB, PMS2,
PNCK, PNN, PNP, PNPLA7, PNPLA8, PNPO, PNPT1, PNRC1, POC1A, POC5, PODXL2, POFUT3, POGK, POGLUT2, POGZ, POLB, POLD3, POLD4, POLDIP2, POLDIP3, POLE, POLE2, POLE4, POLG, POLG2,
POLM, POLN, POLQ, POLR1C, POLR1D, POLR1F, POLR1H, POLR2A, POLR2B, POLR2C, POLR2E, POLR2H, POLR2I, POLR2J, POLR2M, POLR3A, POLR3B, POLR3C, POLR3D, POLR3E, POLR3G, POM121, POM121L2, POMGNT2, POMK,
POMT1, PON2, PON3, POP4, POP7, POR, POT1, POTEF, POU2AF1, POU2F2, POU4F1, POU6F1, POU6F2, PPA2, PPAN, PPARA, PPARD, PPARGC1A, PPARGC1B, PPCDC, PPCS, PPFIA3, PPFIBP2, PPHLN1, PPID,
PPIF, PPIG, PPIH, PPIL3, PPIL4, PPIP5K2, PPL, PPM1A, PPM1D, PPM1G, PPM1H, PPM1J, PPM1N, PPP1CB, PPP1CC, PPP1R10, PPP1R12A, PPP1R13B, PPP1R14B, PPP1R15A, PPP1R16A, PPP1R16B, PPP1R18, PPP1R1C, PPP1R35,
PPP1R37, PPP1R3B, PPP1R3C, PPP1R3D, PPP1R3E, PPP1R3G, PPP1R8, PPP1R9A, PPP1R9B, PPP2CA, PPP2CB, PPP2R1B, PPP2R2A, PPP2R3B, PPP2R3C, PPP2R5A, PPP2R5B, PPP2R5C, PPP2R5E, PPP3R1, PPP4R2, PPP4R3A, PPP4R3B, PPP4R4, PPP5D1P,
PPP6C, PPP6R1, PPP6R3, PPT1, PRADC1, PRAG1, PRAME, PRAP1, PRCP, PRDM10, PRDM6, PRDX1, PRDX2, PRDX3, PRELID2, PREX1, PRH1, PRICKLE3, PRICKLE4, PRIM2, PRKAA1, PRKAB2, PRKACA, PRKAG1, PRKCE,
PRKCH, PRKCZ, PRKD2, PRKD3, PRKDC, PRKRIP1, PRLHR, PRLR, PRMT5, PRMT6, PRMT7, PRND, PRNP, PROC, PROCA1, PRODH2, PROKR1, PRORP, PROSER2, PROSER3, PROX1, PROZ, PRPF18, PRPF3, PRPF40A,
PRPF40B, PRPF6, PRPH, PRPSAP1, PRPSAP2, PRR14L, PRR4, PRR5, PRR7, PRRC1, PRRC2A, PRRC2B, PRRG2, PRRT1B, PRSS27, PRTG, PRUNE1, PRUNE2, PRXL2A, PSCA, PSD4, PSEN1, PSIP1, PSMA1, PSMA6,
PSMA7, PSMB2, PSMB3, PSMB4, PSMB6, PSMB7, PSMC1, PSMC2, PSMD1, PSMD11, PSMD12, PSMD14, PSMD3, PSMD4, PSMD6, PSMD7, PSMD8, PSMD9, PSME3, PSME4, PSMF1, PSMG3, PSMG4, PSORS1C1, PSPC1,
PSPH, PSTK, PSTPIP1, PTAFR, PTBP1, PTBP3, PTCD1, PTCH1, PTDSS1, PTEN, PTGDR2, PTGDS, PTGES3, PTGR2, PTK2, PTK7, PTMA, PTMS, PTP4A1, PTP4A2, PTPA, PTPN11, PTPN12, PTPN18, PTPN2,
PTPN21, PTPN23, PTPN4, PTPN9, PTPRA, PTPRG, PTPRH, PTPRK, PTPRM, PTPRN, PTPRN2, PTPRS, PTPRU, PTRH2, PTTG1, PTTG1IP, PTTG2, PUF60, PUM1, PUM2, PURA, PURB, PUS1, PUS10, PUSL1,
PVR, PWP1, PWWP2B, PWWP3A, PXDC1, PXK, PXMP2, PXN, PXT1, PXYLP1, PYGB, PYGL, PYGO2, PYROXD2, PYURF, QKI, QNG1, QPCT, QSOX1, QTGAL, QTRT1, R3HDM2, RAB11A, RAB11B, RAB11FIP1,
RAB11FIP3, RAB11FIP4, RAB11FIP5, RAB12, RAB13, RAB17, RAB1B, RAB21, RAB22A, RAB26, RAB27A, RAB29, RAB30, RAB31, RAB32, RAB33B, RAB37, RAB3B, RAB3D, RAB3GAP2, RAB3IL1, RAB43, RAB5A, RAB5B, RAB5IF,
RAB7A, RABEP1, RABEPK, RABGGTA, RABGGTB, RABL2A, RABL2B, RABL6, RACGAP1, RACK1, RAD17, RAD18, RAD23A, RAD23B, RAD50, RAD51C, RAD52, RAD54L, RAD9A, RADIL, RAI14, RALA, RALGDS, RALY, RAMP1,
RAN, RANBP1, RANBP2, RANBP3, RANBP6, RANBP9, RAP1B, RAP1GAP, RAP1GDS1, RAP2A, RAP2B, RAPGEF1, RAPGEF2, RAPGEF3, RAPGEF5, RARA, RARB, RARRES2, RARS1, RASAL2, RASD1, RASGRF1, RASGRF2, RASIP1, RASL10B,
RASSF10, RASSF3, RASSF4, RASSF5, RASSF7, RAVER1, RB1, RB1CC1, RBBP5, RBBP6, RBBP7, RBBP9, RBCK1, RBFOX2, RBL1, RBM12B, RBM15B, RBM17, RBM18, RBM19, RBM23, RBM24, RBM27, RBM28, RBM3,
RBM33, RBM39, RBM45, RBM47, RBM48, RBM4B, RBMS1, RBMX, RBP1, RBP4, RBPJ, RBPMS, RBSN, RBX1, RC3H1, RC3H2, RCAN1, RCAN3, RCBTB1, RCBTB2, RCC1, RCC1L, RCC2, RCE1, RCHY1,
RCL1, RCN1, RCOR1, RCOR3, RCSD1, RDH10, RDH12, RDH5, RDX, REG4, REL, RELA, RELL1, REPS1, RER1, RERE, RERGL, RESF1, RESP18, REST, RETREG2, RETSAT, REV1, REV3L, REXO2,
REXO4, REXO5, RFC1, RFC2, RFC3, RFC4, RFC5, RFESD, RFFL, RFK, RFLNA, RFT1, RFWD3, RFX1, RFX2, RFX3, RFX4, RFXANK, RGL1, RGL2, RGMB, RGN, RGPD8, RGR, RGS12,
RGS14, RGS20, RGS3, RGS5, RHBDF1, RHBDF2, RHBG, RHCE, RHEB, RHEX, RHOB, RHOBTB2, RHOBTB3, RHOF, RHOJ, RHOT1, RICTOR, RIGI, RILP, RIMOC1, RIN1, RIN2, RING1, RINT1, RIOK3,
RIOX1, RIOX2, RIPK4, RIPOR1, RIPOR2, RIPOR3, RIT1, RLF, RLIG1, RMC1, RMDN1, RMDN2, RMDN3, RMI1, RMI2, RMND1, RMND5A, RNASE11, RNASE2, RNASE4, RNASE8, RNASEH1, RNASEH2B, RNASET2, RND1,
RND2, RND3, RNF10, RNF103, RNF11, RNF111, RNF113A, RNF115, RNF128, RNF13, RNF130, RNF138, RNF139, RNF144B, RNF145, RNF146, RNF149, RNF151, RNF167, RNF168, RNF183, RNF186, RNF19A, RNF19B, RNF2,
RNF208, RNF213, RNF215, RNF216, RNF220, RNF24, RNF34, RNF38, RNF43, RNF44, RNF6, RNF7, RNF8, RNFT2, RNMT, RO60, ROBO1, ROBO4, ROCK1, ROCK2, ROMO1, RORA, RORC, RP1, RP9,
RPA3, RPAP2, RPE, RPF2, RPGR, RPH3A, RPH3AL, RPIA, RPL10A, RPL11, RPL12, RPL13, RPL13A, RPL15, RPL17, RPL17-C18orf32, RPL19, RPL22, RPL23, RPL24, RPL26L1, RPL27, RPL27A, RPL28, RPL29,
RPL3, RPL31, RPL32, RPL35, RPL36A, RPL36A-HNRNPH2, RPL36AL, RPL37, RPL37A, RPL38, RPL41, RPL5, RPL6, RPL7, RPL8, RPLP0, RPLP1, RPP14, RPP40, RPRD1A, RPRD1B, RPS10, RPS10-NUDT3, RPS11, RPS12,
RPS13, RPS15, RPS15A, RPS16, RPS17, RPS18, RPS2, RPS20, RPS24, RPS27, RPS27A, RPS27L, RPS28, RPS29, RPS3, RPS3A, RPS4X, RPS4Y1, RPS6, RPS6KA1, RPS6KA3, RPS6KA5, RPS6KB1, RPS6KC1, RPS7,
RPS8, RPS9, RPSA, RPTOR, RPUSD3, RRAGA, RRAGC, RRAS, RRAS2, RRBP1, RREB1, RRM2, RRN3, RRP15, RRP1B, RRP36, RRP7A, RRP8, RRS1, RSF1, RSL24D1, RSPH14, RSPH3, RSPO2, RSRC1,
RSRC2, RSRP1, RSU1, RTEL1, RTEL1-TNFRSF6B, RTF2, RTKN, RTL10, RTN4, RTRAF, RTTN, RUFY1, RUFY2, RUFY3, RUFY4, RUMY1, RUNDC3A, RUNX1, RUSF1, RUVBL1, RWDD1, RWDD2B, RWDD4, RXFP3, RXFP4,
RXRA, RXRB, RYK, S100A14, S100A16, S100A2, S100A4, S100P, S100PBP, S1PR1, S1PR2, S1PR5, SAA4, SAAL1, SAC3D1, SACK1A, SACK1D, SACK1G, SACK1H, SACM1L, SACS, SAE1, SAFB, SAFB2, SAMD3,
SAMD4A, SAMD4B, SAMD8, SAMM50, SANBR, SAP30, SAPCD1, SAR1A, SAR1B, SARAF, SARDH, SARM1, SART1, SASH1, SASS6, SAT1, SAT2, SATB2, SAV1, SAXO4, SBNO1, SBNO2, SC5D, SCAF11, SCAF4,
SCAF8, SCAI, SCAMP5, SCAND1, SCAND3, SCAP, SCAPER, SCARA3, SCARB1, SCARB2, SCCPDH, SCD, SCFD1, SCFD2, SCG2, SCG3, SCG5, SCGN, SCLY, SCMH1, SCML1, SCML2, SCML4, SCN1A, SCN2A,
SCN3A, SCN4A, SCN4B, SCN9A, SCNN1A, SCNN1D, SCNN1G, SCO1, SCP2, SCPEP1, SCRIB, SCRN2, SCRT1, SCUBE1, SDAD1, SDC1, SDC2, SDC4, SDCBP, SDCBP2, SDCCAG8, SDE2, SDF2, SDF4, SDHA,
SDHAF1, SDHAF3, SDHAF4, SDHC, SDHD, SDK1, SDK2, SEC11C, SEC13, SEC14L1, SEC14L5, SEC22B, SEC23A, SEC23IP, SEC24A, SEC24C, SEC24D, SEC31A, SEC31B, SEC61A1, SEC61A2, SEC61G, SEC62, SECISBP2, SECISBP2L,
SECTM1, SEH1L, SEL1L, SEL1L3, SELENBP1, SELENOH, SELENOM, SELENOP, SEMA3B, SEMA3G, SEMA4B, SEMA4C, SEMA4G, SEMA6A, SEMA6C, SENP3, SENP5, SENP6, SEPHS1, SEPHS2, SEPSECS, SEPTIN10, SEPTIN11, SEPTIN7, SEPTIN8,
SEPTIN9, SERAC1, SERF2, SERGEF, SERINC5, SERPINA1, SERPINA10, SERPINA11, SERPINA12, SERPINA3, SERPINA6, SERPINA7, SERPINB1, SERPINB6, SERPINB9, SERPINC1, SERPINE1, SERPINF1, SERPINF2, SERTAD2, SERTAD3, SESN2, SESTD1, SETD1B, SETD3,
SETD5, SETD6, SETD9, SETDB1, SETDB2, SETMAR, SEZ6, SF3A1, SF3A2, SF3A3, SF3B1, SF3B3, SF3B4, SF3B5, SF3B6, SFI1, SFN, SFPQ, SFT2D2, SFT2D3, SFTPC, SFXN3, SFXN4, SFXN5, SGCA,
SGCE, SGF29, SGK1, SGK2, SGO2, SGTA, SGTB, SH2B1, SH2B2, SH2D3C, SH2D4A, SH2D5, SH2D6, SH3BGRL2, SH3BP1, SH3BP2, SH3BP4, SH3D19, SH3GL1, SH3KBP1, SH3RF2, SH3TC1, SH3TC2, SH3YL1, SHANK2,
SHBG, SHC2, SHC4, SHCBP1, SHF, SHFL, SHH, SHISA5, SHISA8, SHLD1, SHLD2, SHPRH, SHROOM1, SHROOM4, SIAE, SIAH1, SIDT2, SIK2, SIKE1, SIL1, SINHCAF, SIPA1, SIPA1L1, SIPA1L3, SIRAL2,
SIRPA, SIRT1, SIRT6, SIVA1, SIX2, SIX5, SKA1, SKA3, SKI, SKIC3, SKIC8, SKIDA1, SKIL, SKP1, SLAIN2, SLBP, SLC10A1, SLC10A7, SLC11A2, SLC12A1, SLC12A4, SLC13A3, SLC13A5, SLC15A4, SLC16A1,
SLC16A13, SLC16A3, SLC16A4, SLC16A5, SLC17A2, SLC17A6, SLC17A9, SLC18B1, SLC19A1, SLC19A2, SLC19A3, SLC1A4, SLC1A5, SLC20A1, SLC20A2, SLC22A10, SLC22A11, SLC22A23, SLC22A31, SLC22A4, SLC22A7, SLC22A9, SLC23A1, SLC23A2, SLC24A1,
SLC25A1, SLC25A10, SLC25A12, SLC25A13, SLC25A16, SLC25A18, SLC25A20, SLC25A22, SLC25A24, SLC25A25, SLC25A26, SLC25A28, SLC25A29, SLC25A3, SLC25A33, SLC25A36, SLC25A37, SLC25A4, SLC25A42, SLC25A45, SLC25A51, SLC26A1, SLC26A2, SLC27A5, SLC28A1,
SLC29A1, SLC29A3, SLC29A4, SLC2A1, SLC2A11, SLC2A14, SLC2A4, SLC2A4RG, SLC2A6, SLC2A7, SLC2A9, SLC30A1, SLC30A10, SLC30A5, SLC30A6, SLC31A2, SLC33A1, SLC33A2, SLC34A1, SLC34A3, SLC35A3, SLC35A5, SLC35C1, SLC35D1, SLC35D4,
SLC35E1, SLC35E2A, SLC35E2B, SLC35F2, SLC35F5, SLC35F6, SLC36A1, SLC37A2, SLC37A3, SLC38A11, SLC38A2, SLC38A5, SLC38A6, SLC38A9, SLC39A1, SLC39A11, SLC39A13, SLC39A14, SLC39A3, SLC39A4, SLC39A6, SLC39A7, SLC39A8, SLC3A2, SLC40A1,
SLC41A2, SLC41A3, SLC43A1, SLC43A3, SLC44A1, SLC44A3, SLC44A4, SLC45A4, SLC46A1, SLC48A1, SLC49A3, SLC49A4, SLC4A11, SLC4A2, SLC4A7, SLC4A8, SLC50A1, SLC51A, SLC51B, SLC52A2, SLC52A3, SLC5A2, SLC5A3, SLC5A9, SLC60A1,
SLC66A3, SLC67A1, SLC67A2, SLC68A1, SLC6A11, SLC6A12, SLC6A14, SLC6A6, SLC6A8, SLC71A1, SLC75A1, SLC7A11, SLC7A2, SLC7A5, SLC7A6, SLC7A6OS, SLC7A7, SLC7A9, SLC8A2, SLC9A1, SLC9A5, SLC9B1, SLCO1A2, SLCO1B3, SLCO2A1,
SLCO2B1, SLCO4A1, SLCO5A1, SLIRP, SLIT3, SLMAP, SLTM, SLU7, SLX4, SLX9, SMAD2, SMAD3, SMAD4, SMAD5, SMAD6, SMAD7, SMAGP, SMAP1, SMARCA1, SMARCAD1, SMARCAL1, SMARCC1, SMARCC2, SMARCD1, SMARCD2,
SMARCD3, SMC2, SMC3, SMC5, SMC6, SMCO4, SMDT1, SMG1, SMG5, SMG6, SMG7, SMG8, SMG9, SMIM10L1, SMIM15, SMIM19, SMIM20, SMIM24, SMIM26, SMIM29, SMIM30, SMIM8, SMLR1, SMN1, SMNDC1,
SMO, SMOC1, SMOX, SMPD1, SMPDL3A, SMS, SMTN, SMU1, SMURF1, SMURF2, SMYD1, SMYD2, SNAI1, SNAP23, SNAP47, SNAPC3, SNAPC5, SNAPIN, SNIP1, SNRK, SNRNP200, SNRNP27, SNRNP35, SNRNP40, SNRNP48,
SNRPA1, SNRPB, SNRPB2, SNRPD1, SNRPE, SNRPN, SNTB2, SNTG1, SNU13, SNURF, SNX10, SNX12, SNX13, SNX17, SNX18, SNX19, SNX2, SNX24, SNX25, SNX27, SNX29, SNX3, SNX30, SNX31, SNX7,
SNX8, SOCS1, SOCS2, SOCS3, SOCS4, SOCS6, SOCS7, SOD2, SORBS2, SORBS3, SORD, SORL1, SORT1, SOS1, SOWAHA, SOWAHB, SOWAHC, SOWAHD, SOX12, SOX13, SOX18, SOX5, SOX6, SOX7, SOX9,
SP110, SP140L, SP2, SP5, SP6, SP9, SPA17, SPACA5, SPACA6, SPACA9, SPAG1, SPAG16, SPAG4, SPAG5, SPARC, SPAST, SPATA1, SPATA2, SPATA20, SPATA31G1, SPATA7, SPATS2, SPATS2L, SPCS1, SPECC1,
SPEN, SPG21, SPG7, SPHK1, SPIDR, SPIN1, SPIN2B, SPIN3, SPIN4, SPINK9, SPIRE2, SPMIP4, SPNS1, SPNS2, SPOCD1, SPOCK2, SPON2, SPOP, SPOPL, SPOUT1, SPPL2A, SPPL3, SPRED1, SPRED2, SPRING,
SPRY1, SPRYD3, SPRYD4, SPSB2, SPSB3, SPSB4, SPTB, SPTBN1, SPTBN4, SPTLC1, SPTLC2, SQSTM1, SRA1, SRARP, SRBD1, SRC, SRCAP, SRCIN1, SRD5A1, SRD5A3, SREBF1, SRFBP1, SRGAP1, SRGAP2, SRGAP3,
SRI, SRM, SRP14, SRP19, SRP9, SRPRA, SRPX, SRR, SRRD, SRRM1, SRRM3, SRRM5, SRRT, SRSF10, SRSF11, SRSF2, SRSF3, SRSF4, SRSF5, SRSF6, SRSF7, SRSF8, SRSF9, SRXN1, SS18L1,
SSB, SSBP1, SSBP3, SSC4D, SSNA1, SSR1, SSR2, SSR3, SSTR5, SSU72, SSUH2, ST18, ST3GAL1, ST3GAL6, ST6GAL1, ST6GALNAC1, ST6GALNAC2, ST6GALNAC6, ST7, STAB1, STAG2, STAM2, STAMBP, STAP2, STAR,
STARD10, STARD13, STARD3, STARD4, STARD7, STARD9, STAT1, STAT3, STAT4, STAT5B, STAT6, STC2, STEAP1B, STEAP2, STEEP1, STIM1, STIM2, STIMATE, STIMATE-MUSTN1, STK10, STK11IP, STK16, STK17A, STK24, STK25,
STK3, STK32C, STK38, STK4, STK40, STKLD1, STMN1, STMN3, STMP1, STN1, STOM, STOML1, STON2, STPG1, STRA6, STRADB, STRAP, STRN, STRN3, STS, STT3A, STT3B, STUM, STX10, STX16,
STX16-NPEPL1, STX18, STX3, STX6, STX7, STX8, STXBP1, STXBP3, STXBP4, STXBP5, STXBP5L, STYX, SUB1, SUCLG1, SUGCT, SUGT1, SULF2, SULT1A1, SULT1A2, SULT1C2, SULT2A1, SULT6B1, SUMF1, SUMF2, SUMO1,
SUN2, SUN3, SUN5, SUOX, SUPT3H, SUPT4H1, SUPT5H, SURF1, SURF2, SURF4, SUSD2, SUSD3, SUSD6, SUV39H2, SUZ12, SV2B, SVIL, SVIP, SVOP, SWI5, SWT1, SYAP1, SYBU, SYCE3, SYCP2,
SYMPK, SYN1, SYN3, SYNCRIP, SYNDIG1L, SYNE1, SYNE2, SYNE4, SYNGR2, SYNJ1, SYNJ2, SYNJ2BP, SYNJ2BP-COX16, SYNM, SYNRG, SYP, SYS1, SYS1-DBNDD2, SYT1, SYT14, SYT4, SYT5, SYT6, SYT7, SYT8,
SYVN1, SZRD1, TAB1, TAB2, TAB3, TACC1, TACC2, TACC3, TACO1, TACR2, TADA1, TAF1, TAF10, TAF11, TAF13, TAF15, TAF1B, TAF1C, TAF1D, TAF2, TAF3, TAF4, TAF7, TAF8, TAF9,
TAF9B, TAFA2, TAFA4, TAFA5, TAMALIN, TANC1, TANGO6, TANK, TAOK1, TAOK3, TARS2, TARS3, TAS1R1, TAS2R14, TAS2R19, TASOR2, TATDN1, TATDN3, TAX1BP1, TBC1D1, TBC1D13, TBC1D14, TBC1D16, TBC1D19, TBC1D22A,
TBC1D22B, TBC1D23, TBC1D2B, TBC1D31, TBC1D4, TBC1D5, TBC1D8, TBC1D9, TBCB, TBCC, TBCCD1, TBCD, TBCE, TBCEL, TBCK, TBL1X, TBL1XR1, TBL1Y, TBL3, TBP, TBPL1, TBX10, TBX15, TBX3, TBX6,
TCAF1, TCAF2C, TCAIM, TCEA1, TCEA2, TCEAL1, TCEANC, TCERG1, TCF12, TCF7, TCF7L2, TCFL5, TCIRG1, TCP11L1, TCP11L2, TCTN3, TDP1, TDP2, TDRD10, TDRD7, TDRP, TEAD1, TEAD2, TEAD4, TECPR2,
TECTB, TEDC1, TEF, TEFM, TENT4A, TENT4B, TENT5A, TENT5B, TEP1, TERF2, TERF2IP, TES, TESC, TET1, TET2, TEX10, TEX12, TEX14, TEX2, TEX22, TEX261, TEX30, TF, TFAP4, TFB1M,
TFB2M, TFCP2, TFDP1, TFDP2, TFE3, TFEB, TFF1, TFF3, TFG, TFIP11, TFPI, TFR2, TFRC, TGDS, TGFA, TGFBI, TGFBR1, TGFBR2, TGFBR3, TGIF1, TGIF2, TGIF2-RAB5IF, TGM2, TGM4, TGM5,
TGOLN2, TGS1, THADA, THAP2, THAP4, THAP6, THBS1, THBS4, THEM4, THNSL1, THOC2, THOC3, THOC5, THOP1, THPO, THRA, THRAP3, THRB, THSD4, THUMPD2, THYN1, TIA1, TICAM1, TICAM2, TIGD1,
TIGD2, TIGD5, TIGD6, TIMELESS, TIMM13, TIMM17A, TIMM21, TIMM23B, TIMM44, TIMM50, TIMP2, TIMP3, TINAG, TINAGL1, TIPE1, TIPIN, TIRAP, TJAP1, TJP1, TJP2, TJP3, TK1, TKFC, TLCD1, TLCD3B,
TLCD4, TLCD4-RWDD3, TLE1, TLE2, TLE3, TLE4, TLE6, TLK2, TLL2, TLN1, TLN2, TLNRD1, TLR1, TLR3, TM2D1, TM2D3, TM4SF1, TM4SF18, TM4SF5, TM6SF2, TM7SF2, TM7SF3, TM9SF1, TM9SF2, TMBIM1,
TMBIM4, TMBIM6, TMC4, TMC6, TMC7, TMC8, TMCC1, TMCC2, TMCC3, TMCO2, TMCO4, TMCO6, TMED10, TMED2, TMED3, TMED7, TMEFF1, TMEM101, TMEM106A, TMEM106B, TMEM106C, TMEM11, TMEM114, TMEM116, TMEM120A,
TMEM120B, TMEM121, TMEM123, TMEM126A, TMEM127, TMEM129, TMEM131L, TMEM132A, TMEM134, TMEM135, TMEM139, TMEM140, TMEM144, TMEM14A, TMEM14B, TMEM14C, TMEM150B, TMEM167B, TMEM168, TMEM169, TMEM170A, TMEM177, TMEM179, TMEM179B, TMEM18,
TMEM181, TMEM182, TMEM183A, TMEM184A, TMEM186, TMEM191B, TMEM198, TMEM200A, TMEM200C, TMEM201, TMEM202, TMEM203, TMEM208, TMEM212, TMEM216, TMEM217, TMEM219, TMEM220, TMEM221, TMEM222, TMEM223, TMEM230, TMEM238, TMEM242, TMEM245,
TMEM255A, TMEM256, TMEM256-PLSCR3, TMEM259, TMEM263, TMEM268, TMEM33, TMEM37, TMEM39B, TMEM41A, TMEM41B, TMEM43, TMEM44, TMEM45A, TMEM50A, TMEM50B, TMEM51, TMEM60, TMEM62, TMEM64, TMEM65, TMEM68, TMEM69, TMEM70, TMEM72,
TMEM79, TMEM82, TMEM86A, TMEM86B, TMEM87B, TMEM94, TMEM98, TMLHE, TMPPE, TMPRSS2, TMPRSS3, TMPRSS5, TMPRSS6, TMPRSS9, TMSB10, TMT1B, TMTC2, TMTC4, TMUB2, TMX3, TMX4, TNFAIP1, TNFAIP2, TNFAIP3, TNFRSF10B,
TNFRSF10C, TNFRSF10D, TNFRSF19, TNFRSF1A, TNFRSF21, TNFRSF9, TNFSF10, TNFSF4, TNIP2, TNK2, TNNC1, TNNI3K, TNNT1, TNPO1, TNPO2, TNRC18, TNRC6A, TNRC6B, TNRC6C, TNS1, TNS2, TNS3, TOB1, TOB2, TOGARAM1,
TOM1, TOM1L1, TOM1L2, TOMM20, TOMM20L, TOMM22, TOMM34, TOMM40, TOMM40L, TOMM5, TOMM6, TOMM7, TONSL, TOP1, TOP1MT, TOP2A, TOP2B, TOP3B, TOP6BL, TOR1A, TOR1AIP1, TOR1AIP2, TOR1B, TOR2A, TOR4A,
TOX3, TOX4, TP53, TP53I3, TP53INP1, TPCN1, TPD52L2, TPH2, TPI1, TPK1, TPM1, TPM3, TPM4, TPMT, TPP2, TPPP, TPPP3, TPR, TPRG1, TPRG1L, TPST1, TPST2, TPT1, TRA2B, TRABD2A,
TRABD2B, TRADD, TRAF2, TRAF3IP3, TRAF7, TRAIP, TRAK1, TRAK2, TRAM1, TRAP1, TRAPPC10, TRAPPC11, TRAPPC12, TRAPPC14, TRAPPC2L, TRAPPC4, TRAPPC5, TRAPPC6A, TRAPPC9, TRAV2, TRAV41, TRDMT1, TREH, TREML1, TREX1,
TRIAP1, TRIB1, TRIB3, TRIM13, TRIM2, TRIM23, TRIM24, TRIM25, TRIM27, TRIM28, TRIM29, TRIM32, TRIM33, TRIM36, TRIM40, TRIM41, TRIM44, TRIM45, TRIM46, TRIM47, TRIM50, TRIM52, TRIM56, TRIM66, TRIM67,
TRIM69, TRIM7, TRIM71, TRIM74, TRIO, TRIP10, TRIP4, TRIQK, TRIR, TRIT1, TRMT1, TRMT112, TRMT13, TRMT1L, TRMT2A, TRMT6, TRMT61A, TRMT61B, TRMU, TRNAU1AP, TRNP1, TRPC1, TRPC7, TRPM4, TRPM6,
TRPM8, TRPT1, TRPV3, TRUB1, TSACC, TSC22D1, TSC22D2, TSC22D4, TSEN15, TSEN54, TSFM, TSG101, TSGA10, TSHZ1, TSHZ2, TSKU, TSLIG3A, TSLIG3B, TSLIG3C, TSN, TSPAN10, TSPAN13, TSPAN19, TSPAN5, TSPO2,
TSPYL2, TSPYL4, TSR2, TSR3, TSSK3, TSSK6, TSTD2, TTBK2, TTC1, TTC13, TTC19, TTC21A, TTC23, TTC27, TTC28, TTC3, TTC32, TTC34, TTC38, TTC39C, TTC4, TTC5, TTC6, TTC7A, TTC8,
TTC9C, TTF1, TTI2, TTL, TTLL11, TTLL12, TTLL4, TTPAL, TTR, TTYH1, TUBA1A, TUBA1B, TUBA1C, TUBA4A, TUBA8, TUBB, TUBB2A, TUBB2B, TUBB3, TUBB4B, TUBGCP3, TUBGCP5, TUBGCP6, TUFT1, TUT1,
TUT7, TVP23A, TVP23B, TVP23C, TWF1, TXLNA, TXLNG, TXN, TXNDC11, TXNDC15, TXNDC16, TXNDC5, TXNDC9, TXNIP, TXNRD1, TXNRD2, TXNRD3, TYMP, TYRO3, TYSND1, TYW5, U2AF2, U2SURP, UAP1, UAP1L1,
UBA2, UBA3, UBA5, UBA52, UBA7, UBAC1, UBALD1, UBALD2, UBAP2, UBAP2L, UBB, UBC, UBD, UBE2B, UBE2D1, UBE2D2, UBE2D3, UBE2E3, UBE2F, UBE2F-SCLY, UBE2G1, UBE2G2, UBE2H, UBE2J1, UBE2K,
UBE2L3, UBE2N, UBE2O, UBE2Q1, UBE2R2, UBE2V2, UBE2W, UBE2Z, UBE3C, UBE3D, UBFD1, UBL3, UBOX5, UBP1, UBQLN1, UBQLN4, UBR1, UBR2, UBR3, UBR4, UBR5, UBTF, UBXN2A, UBXN6, UCHL3,
UCHL5, UCKL1, UEVLD, UGCG, UGDH, UGGT1, UGGT2, UGP2, UGT2A3, UGT2B10, UGT2B11, UGT2B4, UGT2B7, UHRF2, UIMC1, ULK4, UMODL1, UMPS, UNC13A, UNC45A, UNC50, UNC5B, UNC5CL, UNC79, UNC80,
UNC93A, UNC93B1, UNKL, UPF3A, UPF3B, UPP1, UPP2, UQCC1, UQCC4, UQCC6, UQCRC1, UQCRC2, UQCRH, UQCRQ, URGCP, UROC1, UROD, UROS, USB1, USE1, USF2, USF3, USH1G, USHBP1, USO1,
USP10, USP11, USP12, USP15, USP18, USP19, USP2, USP22, USP24, USP27X, USP28, USP3, USP30, USP32, USP34, USP36, USP37, USP38, USP39, USP4, USP40, USP41P, USP42, USP43, USP45,
USP47, USP49, USP53, USP54, USP6NL, USP7, USP9X, USPL1, UTP11, UTP14A, UTP15, UTP18, UTP20, UTP25, UTP3, UTRN, UTS2B, UXS1, VAC14, VAMP2, VAMP4, VAMP8, VANGL2, VAPA, VARS1,
VARS2, VASH2, VASN, VAT1, VAV3, VAX2, VCAN, VCF1, VCPKMT, VDR, VEGFA, VEGFD, VEZF1, VEZT, VGF, VGLL2, VGLL4, VIL1, VILL, VIP, VIRMA, VKORC1, VMA12, VMA21, VMAC,
VMO1, VMP1, VNN3P, VOPP1, VPS11, VPS13C, VPS13D, VPS16, VPS18, VPS25, VPS26B, VPS26C, VPS28, VPS33A, VPS35, VPS35L, VPS36, VPS37A, VPS37B, VPS37D, VPS41, VPS45, VPS51, VPS52, VPS53,
VPS72, VPS9D1, VRK1, VRK2, VRK3, VSIG10, VSNL1, VSTM2A, VTA1, VTN, VWA1, VWA3A, VWA8, VWC2L, VWCE, WAPL, WASHC2A, WASHC2C, WASHC4, WASHC5, WBP4, WDFY1, WDFY2, WDHD1, WDPCP,
WDR11, WDR12, WDR18, WDR19, WDR20, WDR24, WDR25, WDR31, WDR33, WDR36, WDR37, WDR4, WDR45, WDR45B, WDR48, WDR53, WDR54, WDR59, WDR70, WDR74, WDR75, WDR76, WDR81, WDR82, WDR87,
WDR90, WDR91, WDR93, WDTC1, WFDC1, WFDC3, WIPI1, WIPI2, WIZ, WNK4, WNT10A, WNT11, WNT2B, WRAP53, WSB1, WSB2, WTAP, WTIP, WWC1, WWC2, WWOX, WWP2, XBP1, XKR9, XPA,
XPC, XPNPEP1, XPO1, XPO6, XPO7, XRCC2, XRCC5, XRN1, XRRA1, XTBD1, XXYLT1, XYLB, YAE1, YAF2, YAP1, YARS1, YBEY, YBX1, YBX2, YBX3, YEATS2, YIF1B, YIPF1, YIPF3, YIPF6,
YIPF7, YJU2B, YKT6, YME1L1, YOD1, YPEL2, YPEL3, YPEL5, YTHDC1, YTHDC2, YTHDF1, YTHDF2, YWHAB, YWHAG, YWHAH, YWHAQ, YWHAZ, ZAP70, ZAR1L, ZBED1, ZBED11, ZBED4, ZBED5, ZBED6, ZBED8L,
ZBTB10, ZBTB11, ZBTB12, ZBTB14, ZBTB20, ZBTB24, ZBTB26, ZBTB33, ZBTB34, ZBTB35, ZBTB37, ZBTB38, ZBTB4, ZBTB40, ZBTB41, ZBTB42, ZBTB44, ZBTB45, ZBTB7B, ZBTB7C, ZC3H10, ZC3H11A, ZC3H11D, ZC3H12A, ZC3H12C,
ZC3H12D, ZC3H13, ZC3H15, ZC3H18, ZC3H3, ZC3H4, ZC3H6, ZC3H7A, ZC3H7B, ZC3HAV1, ZC3HAV1L, ZC3HC1, ZC4H2, ZCCHC12, ZCCHC2, ZCCHC4, ZCCHC7, ZCCHC8, ZCRB1, ZCWPW1, ZCWPW2, ZDBF2, ZDHHC11, ZDHHC18, ZDHHC21,
ZDHHC3, ZDHHC7, ZER1, ZFAND1, ZFAND2B, ZFAND3, ZFAND5, ZFAND6, ZFC3H1, ZFHX2, ZFHX3, ZFP1, ZFP2, ZFP30, ZFP36, ZFP36L1, ZFP36L2, ZFP37, ZFP69B, ZFP90, ZFPL1, ZFR, ZFR2, ZFTA, ZFX,
ZFY, ZFYVE16, ZFYVE27, ZFYVE9, ZG16B, ZHX2, ZIC2, ZIM2, ZKSCAN1, ZKSCAN2, ZKSCAN3, ZKSCAN4, ZKSCAN8, ZMAT2, ZMIZ1, ZMPSTE24, ZMYM2, ZMYM4, ZMYM5, ZMYND11, ZMYND12, ZMYND8, ZNF101, ZNF106, ZNF114,
ZNF121, ZNF133, ZNF134, ZNF142, ZNF148, ZNF16, ZNF165, ZNF169, ZNF17, ZNF18, ZNF180, ZNF182, ZNF184, ZNF185, ZNF19, ZNF195, ZNF20, ZNF202, ZNF205, ZNF207, ZNF212, ZNF217, ZNF219, ZNF22, ZNF221,
ZNF227, ZNF23, ZNF232, ZNF24, ZNF248, ZNF251, ZNF253, ZNF256, ZNF263, ZNF267, ZNF268, ZNF276, ZNF277, ZNF28, ZNF280A, ZNF280D, ZNF281, ZNF282, ZNF286A, ZNF286B, ZNF292, ZNF296, ZNF3, ZNF30, ZNF300,
ZNF317, ZNF318, ZNF319, ZNF320, ZNF335, ZNF337, ZNF33A, ZNF346, ZNF350, ZNF354A, ZNF354B, ZNF358, ZNF367, ZNF385A, ZNF385C, ZNF391, ZNF394, ZNF397, ZNF398, ZNF408, ZNF41, ZNF419, ZNF425, ZNF426, ZNF431,
ZNF438, ZNF439, ZNF441, ZNF444, ZNF449, ZNF451, ZNF460, ZNF461, ZNF468, ZNF473, ZNF484, ZNF486, ZNF487, ZNF490, ZNF493, ZNF496, ZNF501, ZNF503, ZNF510, ZNF512B, ZNF518A, ZNF521, ZNF528, ZNF529, ZNF532,
ZNF536, ZNF543, ZNF549, ZNF551, ZNF552, ZNF554, ZNF555, ZNF556, ZNF557, ZNF561, ZNF562, ZNF563, ZNF567, ZNF57, ZNF572, ZNF575, ZNF576, ZNF579, ZNF580, ZNF581, ZNF589, ZNF593, ZNF599, ZNF600, ZNF605,
ZNF606, ZNF608, ZNF609, ZNF614, ZNF621, ZNF623, ZNF627, ZNF628, ZNF638, ZNF639, ZNF641, ZNF644, ZNF646, ZNF649, ZNF654, ZNF66, ZNF664, ZNF668, ZNF670, ZNF670-ZNF695, ZNF672, ZNF689, ZNF69, ZNF692, ZNF696,
ZNF697, ZNF7, ZNF700, ZNF703, ZNF706, ZNF707, ZNF709, ZNF71, ZNF714, ZNF721, ZNF74, ZNF747, ZNF75D, ZNF76, ZNF761, ZNF764, ZNF765, ZNF766, ZNF770, ZNF775, ZNF776, ZNF778, ZNF781, ZNF783, ZNF786,
ZNF787, ZNF788P, ZNF791, ZNF792, ZNF799, ZNF805, ZNF808, ZNF813, ZNF821, ZNF823, ZNF827, ZNF839, ZNF84, ZNF843, ZNF846, ZNF862, ZNF865, ZNF875, ZNF878, ZNF90, ZNF91, ZNFX1, ZNG1C, ZNG1E, ZNG1F,
ZNHIT1, ZNHIT3, ZNRF1, ZNRF2, ZNRF3, ZSCAN12, ZSCAN16, ZSCAN2, ZSCAN21, ZSCAN22, ZSCAN23, ZSCAN25, ZSCAN30, ZSCAN31, ZSCAN5A, ZSCAN9, ZSWIM4, ZSWIM6, ZSWIM7, ZSWIM8, ZZZ3
